Kinase: MAP3K11 (mitogen-activated protein kinase kinase kinase 11)
Organism: Homo sapiens
Source: KEA3, mentha library
Content: binding partners from mentha

Interacting proteins (39):
RHOG, KIFAP3, CBL, PIN1, COPS5, STUB1, KIF3A, CDC42, MAP2K4, TRAF6, HSP90AB1, MAPK8, EPS8, RAC1, IKBKB, PIK3R1, MAP3K11, PKM, CHUK, GSK3A, GSK3B, MAP4K2, CDC37, APP, DLG4,
CLEC4G, TRAF2, MAP4K1, MAPK8IP3, TRIM5, KIF17, MAP2K7, KIF3B, SH3RF1, AKT1, HSP90AA1, HSPA4, MAPK8IP1, MAPK8IP2
